Curated Gene Ontology annotations of one organism
Evidence codes: ISS sequence or structural similarity

nucleoside triphosphate biosynthetic process (biological process, GO:0009142)
- nme2 (Nucleoside diphosphate kinase B): involved in, ISS

cytoplasm (cellular component, GO:0005737)
- nme2: located in, ISS

nucleus (cellular component, GO:0005634)
- nme2: located in, ISS

kinase activity (molecular function, GO:0016301)
- nme2: enables, ISS (has input L-threonine residue; has output O-phosphonato-L-threonine(2-) residue; has input L-serine residue; has output O-phospho-L-serine(2-) residue)

nucleoside diphosphate kinase activity (molecular function, GO:0004550)
- nme2: enables, ISS; enables, ISS (has input dTDP(3-); has output dTTP(4-))

protein histidine kinase activity (molecular function, GO:0004673)
- nme2: enables, ISS

Organism: Merluccius australis australis
